Organism: Homo sapiens
Source: Harmonizome dataset Phosphosite Textmining Biological Term Annotations
Set type: biological term
Association: protein-biological term associations by occurrence of biological term in abstracts of publications describing phosphosite on protein
Measurement: association by text-mining

Genes (174):
DMTN MAPK4 RGS18 ARHGEF7 PLA2G4A PRKN SLC9A3 CGA PPP1R2 ATXN1 HSP90AB1 TP73 HIF1A ELAVL1 RIOK2 CREB1 PRKACA STAT3 NR3C1 HSP90AA1 APP CDC37 RUNX2 MYB MAPT
EGFR CRK CDKN1B CDCA8 NPM1 CEBPA NFKBIA ESR1 PGR MAPK14 PLN RAP1B KDR BCL2L11 PRKCZ GAB2 DUSP16 DCLRE1C RAF1 EIF4EBP1 SNTB2 LAT AURKA RELA RFC1
GABRG2 GJA1 SLAMF1 PXN PRKCB JAK2 DVL2 BCL2 BRAF JUN GRIK5 PRKDC GAD2 HMGN1 PDE4D PTK2B TBC1D1 IRS1 CLIC5 STAT5A HMGB1 OSBP STAT1 HMGN2 GRK6
NR1I2 SRC NOXA1 MCL1 PDE4B STAT5B HMGA2 SH2B1 NFASC H2AX MITF AQP2 MAPK3 PRKAA1 AKT1 RCC1 NCF1 ESRRA RPS6KA1 RPS6KB1 ISYNA1 CHMP1A CAMK2A PRKCQ TP53
CDK2 CC2D1A BCL10 STAT2 CEBPB MAPK1 PDE4C MTHFR SCN5A ACACA KCND2 VASP PPP1R1B MAPK8 SMAD6 NRL MAP2K1 MAP3K9 PNCK LCK SMAD1 BRCA2 CKAP4 NEK9 ESR2
MAFA CDC25C PRKCA ZFP36 GP1BB SYK YAP1 SREBF2 H1-1 SMAD5 GSK3B PLIN1 MARCKSL1 PTPN11 PINK1 NME2 SP3 DPYSL2 FOXO1 DAG1 CSF1R NFKBIB PDE4A GYS1 SP1
PRKAB1 CALM1 GTF2A1 RXRA WAS CDK1 BARD1 PAH PLCG1 NR4A1 MYOD1 PRKCE HMGA1 RB1 CTTN CDV3 HSH2D IFNAR2 CHEK2 SPI1 PKMYT1 CDK5R1 H3-3A PTPN1

Set: mobility
